Coffin-Siris syndrome ORPHA:1465
Homo sapiens, Enrichr library Orphanet Augmented 2021

Set type: genes associated with a disease
Resource: http://www.orphadata.org/

Genes (108):
- CPSF6 (cleavage and polyadenylation specific factor 6)
- HNRNPUL1 (heterogeneous nuclear ribonucleoprotein U like 1)
- PFAS (phosphoribosylformylglycinamidine synthase)
- SUPT16H (SPT16 homolog, facilitates chromatin remodeling subunit)
- SPEN (spen family transcriptional repressor)
- SETD5 (SET domain containing 5)
- SRCAP (Snf2 related CREBBP activator protein)
- USP22 (ubiquitin specific peptidase 22)
- ARID1A (AT-rich interaction domain 1A)
- CKAP5 (cytoskeleton associated protein 5)
- SIN3A (SIN3 transcription regulator family member A)
- BRD3 (bromodomain containing 3)
- PATZ1 (POZ/BTB and AT hook containing zinc finger 1)
- POGZ (pogo transposable element derived with ZNF domain)
- PRPF8 (pre-mRNA processing factor 8)
- CBX2 (chromobox 2)
- SON (SON DNA and RNA binding protein)
- BCL9 (BCL9 transcription coactivator)
- SRRM1 (serine and arginine repetitive matrix 1)
- KHSRP (KH-type splicing regulatory protein)
- HNRNPD (heterogeneous nuclear ribonucleoprotein D)
- PUM1 (pumilio RNA binding family member 1)
- SMARCC1 (SWI/SNF related BAF chromatin remodeling complex subunit C1)
- PRRC2C (proline rich coiled-coil 2C)
- POM121C (POM121 transmembrane nucleoporin C)
- SNRNP200 (small nuclear ribonucleoprotein U5 subunit 200)
- HNRNPA1 (heterogeneous nuclear ribonucleoprotein A1)
- SUGP2 (SURP and G-patch domain containing 2)
- EWSR1 (EWS RNA binding protein 1)
- POLR2A (RNA polymerase II subunit A)
- DNMT1 (DNA methyltransferase 1)
- TRIM24 (tripartite motif containing 24)
- RCOR2 (REST corepressor 2)
- SCAF4 (SR-related CTD associated factor 4)
- TRRAP (transformation/transcription domain associated protein)
- RBMX (RNA binding motif protein X-linked)
- SMARCD1 (SWI/SNF related BAF chromatin remodeling complex subunit D1)
- ZNF609 (zinc finger protein 609)
- SMC1A (structural maintenance of chromosomes 1A)
- SMARCC2 (SWI/SNF related BAF chromatin remodeling complex subunit C2)
- YLPM1 (YLP motif containing 1)
- ZMYM3 (zinc finger MYM-type containing 3)
- SMARCB1 (SWI/SNF related BAF chromatin remodeling complex subunit B1)
- ZBTB39 (zinc finger and BTB domain containing 39)
- ZBED4 (zinc finger BED-type containing 4)
- UBAP2L (ubiquitin associated protein 2 like)
- HUWE1 (HECT, UBA and WWE domain containing E3 ubiquitin protein ligase 1)
- GPATCH8 (G-patch domain containing 8)
- POLE (DNA polymerase epsilon, catalytic subunit)
- HNRNPR (heterogeneous nuclear ribonucleoprotein R)
- TCOF1 (treacle ribosome biogenesis factor 1)
- EP400 (E1A binding protein p400)
- ANKRD11 (ankyrin repeat domain 11)
- BAZ2A (bromodomain adjacent to zinc finger domain 2A)
- SRRM2 (serine/arginine repetitive matrix 2)
- GPC2 (glypican 2)
- CTCF (CCCTC-binding factor)
- SOX11 (SRY-box transcription factor 11)
- RBBP4 (RB binding protein 4, chromatin remodeling factor)
- CHD4 (chromodomain helicase DNA binding protein 4)
- SOX12 (SRY-box transcription factor 12)
- ACIN1 (apoptotic chromatin condensation inducer 1)
- TCF3 (transcription factor 3)
- DPF2 (double PHD fingers 2)
- NASP (nuclear autoantigenic sperm protein)
- PRRC2A (proline rich coiled-coil 2A)
- PARP1 (poly(ADP-ribose) polymerase 1)
- PRRC2B (proline rich coiled-coil 2B)
- NONO (non-POU domain containing octamer binding)
- KDM2B (lysine demethylase 2B)
- CBX5 (chromobox 5)
- GTF2I (general transcription factor IIi)
- MDC1 (mediator of DNA damage checkpoint 1)
- CHD8 (chromodomain helicase DNA binding protein 8)
- KDM1A (lysine demethylase 1A)
- YEATS2 (YEATS domain containing 2)
- ILF3 (interleukin enhancer binding factor 3)
- SFPQ (splicing factor proline and glutamine rich)
- DROSHA (drosha ribonuclease III)
- SF3B2 (splicing factor 3b subunit 2)
- GTF3C1 (general transcription factor IIIC subunit 1)
- MEX3A (mex-3 RNA binding family member A)
- NSD2 (nuclear receptor binding SET domain protein 2)
- TP53BP1 (tumor protein p53 binding protein 1)
- RFX7 (regulatory factor X7)
- RPRD2 (regulation of nuclear pre-mRNA domain containing 2)
- HNRNPU (heterogeneous nuclear ribonucleoprotein U)
- BAZ1B (bromodomain adjacent to zinc finger domain 1B)
- EHMT2 (euchromatic histone lysine methyltransferase 2)
- POLR1A (RNA polymerase I subunit A)
- SF3B3 (splicing factor 3b subunit 3)
- KHDRBS1 (KH RNA binding domain containing, signal transduction associated 1)
- ADNP (activity dependent neuroprotector homeobox)
- EHMT1 (euchromatic histone lysine methyltransferase 1)
- LARP1 (La ribonucleoprotein 1, translational regulator)
- ARID1B (AT-rich interaction domain 1B)
- ARID2 (AT-rich interaction domain 2)
- TCERG1 (transcription elongation regulator 1)
- HCFC1 (host cell factor C1)
- BCOR (BCL6 corepressor)
- SOX4 (SRY-box transcription factor 4)
- IPO9 (importin 9)
- DCAF7 (DDB1 and CUL4 associated factor 7)
- KMT2A (lysine methyltransferase 2A)
- SMARCA4 (SWI/SNF related BAF chromatin remodeling complex subunit ATPase 4)
- POM121 (POM121 transmembrane nucleoporin)
- SMARCE1 (SWI/SNF related BAF chromatin remodeling complex subunit E1)
- BPTF (bromodomain PHD finger transcription factor)
